mmu-miR-292b-3p
Mus musculus, DIANA-TarBase v9

Targets supported by HITS-CLIP (1):
- Fat1 (FAT atypical cadherin 1)
